Disease: respiratory system disease
Species: Mus musculus
Database: Alliance of Genome Resources disease annotations
Description: A disease of anatomical entity that located in the respiratory system which extends from the nasal sinuses to the diaphragm.
Identifier: DOID:1579
Synonyms: respiratory disease; respiratory system diseases
Parent terms: is a thoracic disease
Child terms with annotated genes: lower respiratory tract disease (1402); respiratory allergy (436); autosomal recessive cutis laxa type IC (1); asphyxia neonatorum (16); tracheal disease (21); influenza (56); actinomycosis (1); Ciliary Motility Disorders (79); Respiratory Tract Fistula (16); Respiratory Tract Neoplasms (582); Respiration Disorders (196); Respiratory System Abnormalities (27); Respiratory Tract Infections (425); upper respiratory tract disease (408)
Further genes annotated only to more specific terms: 1552
Evidence codes: IEA electronic annotation

Associated genes (50):
- Ptgs2 (prostaglandin-endoperoxide synthase 2): implicated via orthology, IEA based on PTGS2 (Hsa)
- Mx2 (MX dynamin-like GTPase 2): marker via orthology, IEA based on MX1 (Hsa)
- H2-Q7 (histocompatibility 2, Q region locus 7): implicated via orthology, IEA based on HLA-G (Hsa)
- Clasp1 (CLIP associating protein 1): implicated via orthology, IEA based on CLASP1 (Hsa)
- Sftpa1 (surfactant associated protein A1): implicated via orthology, IEA based on SFTPA1 (Hsa)
- Ace (angiotensin I converting enzyme): implicated via orthology, IEA based on ACE (Hsa)
- Il16 (interleukin 16): marker via orthology, IEA based on IL16 (Hsa)
- Trpa1 (transient receptor potential cation channel, subfamily A, member 1): implicated via orthology, IEA based on Trpa1 (Rno)
- H2-Q2 (histocompatibility 2, Q region locus 2): implicated via orthology, IEA based on HLA-G (Hsa)
- H2-K1 (histocompatibility 2, K1, K region): implicated via orthology, IEA based on HLA-G (Hsa)
- Mx1 (MX dynamin-like GTPase 1): marker via orthology, IEA based on MX1 (Hsa)
- Tlr2 (toll-like receptor 2): marker via orthology, IEA based on TLR2 (Hsa)
- Fcgr3 (Fc receptor, IgG, low affinity III): implicated via orthology, IEA based on FCGR2A (Hsa)
- Gstp3 (glutathione S-transferase pi 3): implicated via orthology, IEA based on GSTP1 (Hsa)
- H2-T23 (histocompatibility 2, T region locus 23): implicated via orthology, IEA based on HLA-G (Hsa)
- Gstp2 (glutathione S-transferase, pi 2): implicated via orthology, IEA based on GSTP1 (Hsa)
- Mbl2 (mannose-binding lectin (protein C) 2): implicated via orthology, IEA based on MBL2 (Hsa)
- Fcgr2b (Fc receptor, IgG, low affinity IIb): implicated via orthology, IEA based on FCGR2A (Hsa)
- H2-Q6 (histocompatibility 2, Q region locus 6): implicated via orthology, IEA based on HLA-G (Hsa)
- H2-Q8 (histocompatibility 2, Q region locus 8): implicated via orthology, IEA based on HLA-G (Hsa)
- Tardbp (TAR DNA binding protein): implicated via orthology, IEA based on Tardbp (Rno)
- F5 (coagulation factor V): implicated via orthology, IEA based on F5 (Hsa)
- H2-Q10 (histocompatibility 2, Q region locus 10): implicated via orthology, IEA based on HLA-G (Hsa)
- Tacr2 (tachykinin receptor 2): implicated via orthology, IEA based on TACR2 (Hsa)
- Edn1 (endothelin 1): marker via orthology, IEA based on EDN1 (Hsa)
- H2-L (histocompatibility 2, D region locus L): implicated via orthology, IEA based on HLA-G (Hsa)
- Il6ra (interleukin 6 receptor, alpha): implicated via orthology, IEA based on IL6R (Hsa)
- Il4 (interleukin 4): marker via orthology, IEA based on IL4 (Hsa)
- Csf2 (colony stimulating factor 2 (granulocyte-macrophage)): implicated via orthology, IEA based on CSF2 (Hsa)
- Ccl11 (C-C motif chemokine ligand 11): marker via orthology, IEA based on Ccl11 (Rno)
- Il5 (interleukin 5): implicated via orthology, IEA based on IL5 (Hsa)
- H2-D1 (histocompatibility 2, D region locus 1): implicated via orthology, IEA based on HLA-G (Hsa)
- Gstp1 (glutathione S-transferase, pi 1): implicated via orthology, IEA based on GSTP1 (Hsa)
- H2-Q1 (histocompatibility 2, Q region locus 1): implicated via orthology, IEA based on HLA-G (Hsa)
- Cysltr1 (cysteinyl leukotriene receptor 1): implicated via orthology, IEA based on Cysltr1 (Rno)
- Bdkrb2 (bradykinin receptor, beta 2): implicated via orthology, IEA based on BDKRB2 (Hsa)
- Ptger3 (prostaglandin E receptor 3 (subtype EP3)): implicated via orthology, IEA based on PTGER3 (Hsa)
- Tph2 (tryptophan hydroxylase 2): implicated via orthology, IEA based on Tph2 (Rno)
- H2-Q4 (histocompatibility 2, Q region locus 4): implicated via orthology, IEA based on HLA-G (Hsa)
- Ccl2 (C-C motif chemokine ligand 2): implicated via orthology, IEA based on Ccl2 (Rno)
- Bdnf (brain derived neurotrophic factor): marker via orthology, IEA based on BDNF (Hsa)
- Il13 (interleukin 13): marker via orthology, IEA based on IL13 (Hsa)
- Tnf (tumor necrosis factor): marker via orthology, IEA based on TNF (Hsa)
- Hmox1 (heme oxygenase 1): marker via orthology, IEA based on Hmox1 (Rno)
- Trpv1 (transient receptor potential cation channel, subfamily V, member 1): implicated via orthology, IEA based on Trpv1 (Rno)
- Il1rl1 (interleukin 1 receptor-like 1): marker via orthology, IEA based on IL1RL1 (Hsa)
- Gata1 (GATA binding protein 1): marker via orthology, IEA based on GATA1 (Hsa)
- Vdr (vitamin D (1,25-dihydroxyvitamin D3) receptor): implicated via orthology, IEA based on VDR (Hsa)
- Mme (membrane metallo endopeptidase): implicated via orthology, IEA based on MME (Hsa)
- Ephx1 (epoxide hydrolase 1, microsomal): implicated via orthology, IEA based on EPHX1 (Hsa)
